FKBP3
Homo sapiens, miEAA, miRTarBase mature

microRNAs (3):
hsa-miR-93-3p hsa-miR-98-5p hsa-miR-155-5p
